Organism: Mus musculus
Source: miEAA, GO Annotations indirect mature

microRNAs (157):
mmu-miR-301b-3p, mmu-miR-20a-5p, mmu-miR-466p-5p, mmu-miR-511-3p, mmu-miR-3069-3p, mmu-miR-541-5p, mmu-miR-466f-5p, mmu-miR-486a-5p, mmu-miR-686, mmu-miR-466p-3p, mmu-miR-466i-3p, mmu-let-7g-5p, mmu-miR-466j, mmu-miR-5125, mmu-miR-329-3p, mmu-miR-335-3p, mmu-miR-292a-5p, mmu-miR-152-3p, mmu-miR-758-3p, mmu-miR-706, mmu-miR-466d-5p, mmu-miR-200c-3p, mmu-miR-466a-3p, mmu-miR-709, mmu-let-7c-5p,
mmu-miR-216a-5p, mmu-miR-3093-3p, mmu-miR-5626-3p, mmu-miR-21a-5p, mmu-miR-449a-5p, mmu-miR-1961, mmu-miR-466q, mmu-miR-124-3p, mmu-miR-3082-5p, mmu-miR-467g, mmu-miR-7018-5p, mmu-miR-467f, mmu-miR-495-3p, mmu-miR-375-3p, mmu-miR-3102-5p, mmu-miR-1195, mmu-miR-1968-5p, mmu-miR-1264-3p, mmu-miR-17-5p, mmu-miR-694, mmu-miR-344d-3p, mmu-miR-410-3p, mmu-miR-200b-3p, mmu-miR-374b-5p, mmu-miR-1258-5p,
mmu-miR-466k, mmu-miR-122-5p, mmu-miR-466f-3p, mmu-miR-672-3p, mmu-miR-133a-3p, mmu-miR-26a-5p, mmu-miR-217-5p, mmu-miR-669c-3p, mmu-miR-92a-3p, mmu-let-7d-5p, mmu-miR-362-3p, mmu-miR-466o-3p, mmu-miR-214-3p, mmu-miR-377-3p, mmu-miR-466a-5p, mmu-miR-466b-3p, mmu-miR-1191a, mmu-miR-3089-5p, mmu-miR-669f-3p, mmu-let-7f-5p, mmu-miR-3065-5p, mmu-miR-15a-5p, mmu-miR-23b-3p, mmu-miR-18a-5p, mmu-miR-499-5p,
mmu-miR-298-5p, mmu-miR-3061-3p, mmu-miR-1955-3p, mmu-miR-297b-3p, mmu-miR-1192, mmu-miR-466m-3p, mmu-miR-10b-5p, mmu-miR-5127, mmu-miR-1b-5p, mmu-miR-466c-3p, mmu-miR-297a-5p, mmu-miR-3110-5p, mmu-miR-425-5p, mmu-miR-665-3p, mmu-miR-568, mmu-let-7a-5p, mmu-miR-696, mmu-miR-23a-3p, mmu-miR-29b-3p, mmu-miR-339-5p, mmu-miR-3087-3p, mmu-miR-301a-3p, mmu-miR-1187, mmu-miR-466m-5p, mmu-miR-143-3p,
mmu-miR-7025-5p, mmu-miR-19a-3p, mmu-miR-290a-5p, mmu-miR-687, mmu-miR-466i-5p, mmu-miR-369-3p, mmu-let-7b-5p, mmu-miR-3572-3p, mmu-miR-1198-5p, mmu-miR-139-5p, mmu-miR-429-3p, mmu-miR-466e-5p, mmu-miR-5135, mmu-miR-494-3p, mmu-miR-466l-5p, mmu-miR-24-3p, mmu-miR-466e-3p, mmu-miR-3470a, mmu-let-7i-5p, mmu-miR-98-5p, mmu-miR-205-5p, mmu-miR-136-5p, mmu-miR-150-5p, mmu-miR-149-5p, mmu-miR-1896,
mmu-miR-466d-3p, mmu-miR-125a-3p, mmu-miR-363-5p, mmu-miR-23a-5p, mmu-miR-503-5p, mmu-let-7e-5p, mmu-miR-1948-3p, mmu-miR-344e-3p, mmu-miR-19b-3p, mmu-miR-340-5p, mmu-miR-1199-5p, mmu-miR-669m-5p, mmu-miR-203-3p, mmu-miR-759, mmu-miR-365-3p, mmu-miR-26b-5p, mmu-miR-129-5p, mmu-miR-451a, mmu-miR-3473a, mmu-miR-125b-5p, mmu-miR-128-3p, mmu-miR-7220-5p, mmu-miR-3095-3p, mmu-miR-466h-5p, mmu-miR-876-5p,
mmu-miR-342-3p, mmu-miR-539-5p, mmu-miR-10a-5p, mmu-miR-6998-3p, mmu-miR-148a-3p, mmu-miR-140-5p, mmu-miR-144-3p

microRNA set: positive regulation of apoptotic signaling pathway (GO:2001235)
